microRNA set: mitotic spindle pole (GO:0097431)
Species: Gallus gallus
Database: miEAA, GO Annotations indirect mature

microRNAs (2):
gga-miR-23b-5p, gga-miR-199-5p
